# carious teeth

Organism: Homo sapiens
Source: Harmonizome dataset GWASdb SNP-Phenotype Associations
Set type: phenotype
Association: gene-phenotype associations by manual GWAS curation
Measurement: genetic association by data aggregation from genome-wide association and other genetic association studies

Genes (48):
LYZL2, ABCG2, RPS6KA2, CDKN3, ADAMTS3, ATXN7L1, PROM1, MPPED2, NT5DC1, SIDT1, BOC, ABCB5, PLPPR5, ELF4, EXOC2, PCDH9, RTEL1, FRMD4A, CTNNA3, DYM, IL17D, MAP3K7CL, SLC25A10, CHST9, TEX14,
LOC100132731, MYO16, SCN9A, PPM1E, RAD51C, MTMR4, APBB2, RNF43, TMC3, PLLP, HDAC4, MVB12B, TRIM37, MYO5B, CYP2J2, SLC25A32, GPR39, NEDD9, HSF5, PLS1, RAB3C, WWC3, EML1

Link: http://jjwanglab.org/gwasdb/gwasdb2/gwasdb2/go_trait/HP:0000670
